positive regulation of endosome to plasma membrane protein transport
Sus scrofa, Gene Ontology annotations

Any process that activates or increases the frequency, rate or extent of endosome to plasma membrane protein transport.

Identifier: GO:1905751
Synonyms: up regulation of endosome to plasma membrane protein transport; up-regulation of endosome to plasma membrane protein transport; upregulation of endosome to plasma membrane protein transport
Parent terms: is a positive regulation of intracellular protein transport; is a positive regulation of protein localization to plasma membrane; is a regulation of endosome to plasma membrane protein transport; is a positive regulation of endocytic recycling
Regulates: positively regulates endosome to plasma membrane protein transport
Aspect: biological process
Evidence codes: IEA electronic annotation

Genes annotated directly (1):
- AKAP5 (A-kinase anchoring protein 5): involved in, IEA
